Leigh Syndrome Due To Mitochondrial Complex I Deficiency
Homo sapiens, Rat Genome Database disease ontology annotations

Identifier: DOID:9007525
Synonyms: Atpase Deficiency, Nuclear-Encoded
Parent terms: is a Leigh disease
Evidence codes: IAGP association of genotype and phenotype

Genes annotated directly (3):
- MT-ND5 (mitochondrially encoded NADH dehydrogenase 5): IAGP from ClinVar PMID:11938446; IAGP from ClinVar PMID:12796552
- MT-ND2 (mitochondrially encoded NADH dehydrogenase 2): IAGP from ClinVar PMID:16996290
- MT-ND6 (mitochondrially encoded NADH dehydrogenase 6): IAGP from ClinVar PMID:14520668
